aorta dilation
Mus musculus (genes given as human orthologs), Harmonizome dataset MPO Gene-Phenotype Associations

the luminal space of the aorta is increased in volume or area, usually with an increase of contained fluid (Mammalian Phenotype Ontology, MP_0010574)

Link: http://www.informatics.jax.org/searches/Phat.cgi?id=MP:0010574
Set type: phenotype
Association: gene-phenotype associations from phenotyping studies of knockout mice
Measurement: association by various assays depending on phenotype

Genes (8):
ATP7A, MRTFB, PDGFB, KRIT1, HBEGF, KLF15, TMBIM1, GLA
